Organism: Schizosaccharomyces pombe
Source: PomBase single-locus phenotype annotations

Genes whose perturbation gives this phenotype (4):
- caf1 (CCR4-NOT core DEDD family RNase subunit Caf1): caf1-S125A (amino_acid_mutation, Not assayed or wild type, Other) PMID:19307292
- mei2 (RNA-binding protein Mei2): mei2-F644A (amino_acid_mutation, Not assayed or wild type, gel electrophoresis) PMID:7520368
- nab2: nab2-C184A (amino_acid_mutation, Not assayed or wild type, Electrophoretic mobility shift assay data) PMID:24081329; nab2-C217A (amino_acid_mutation, Not assayed or wild type, Electrophoretic mobility shift assay data) PMID:24081329
- pab2: pab2-F75R (amino_acid_mutation, Not assayed or wild type, transcript expression level) PMID:21981922; pab2-delta-C28 (partial_amino_acid_deletion, Not assayed or wild type, gel electrophoresis) PMID:17213188; pab2-R-to-A (amino_acid_mutation, Not assayed or wild type, transcript expression level) PMID:21981922

Phenotype: abolished poly(A) RNA binding
A molecular function phenotype in which an interaction between a protein and polyadenylated RNA (poly(A)RNA) does not occur. One of the relevant gene products may be encoded by the mutated gene, or both the RNA and protein may be encoded by genes other than the mutated one.
Identifier: FYPO:0002926
Synonyms: abolished polyA RNA binding; abolished polyadenylated RNA binding; abolished protein-poly(A) RNA interaction; poly(A) RNA binding abolished
Parent terms: is a abnormal protein-RNA interaction
